Organism: Drosophila melanogaster
Source: Alliance of Genome Resources disease annotations
Evidence codes: IEA electronic annotation

Associated genes (1):
- Mccc1 (Methylcrotonoyl-CoA carboxylase 1): implicated via orthology, IEA based on MCCC1 (Hsa)

Disease: 3-methylcrotonyl-CoA carboxylase 1 deficiency
A 3-Methylcrotonyl-CoA carboxylase deficiency that has material basis in homozygous or compound heterozygous mutation in the gene encoding the alpha subunit of 3-methylcrotonyl-CoA carboxylase on chromosome 3q27.
Identifier: DOID:0080579
Synonyms: 3 alpha methylcrotonylglycinuria 1; 3-Methylcrotonylglycinuria I; MCC1D; MCC1 deficiency; MCCD Type 1; methylcrotonoyl-CoA carboxylase 1 deficiency
Parent terms: is a 3-methylcrotonyl-CoA carboxylase deficiency
